# oligopeptide export from mitochondrion

Organism: Mus musculus
Source: Gene Ontology annotations
Aspect: biological process
Evidence codes: IBA biological aspect of ancestor

The process in which an oligopeptide is transported out of the mitochondrial matrix. Oligopeptides are molecules that contain a small number (2 to 20) of amino-acid residues connected by peptide linkages.

Genes annotated directly (1):
- Abcb10 (ATP-binding cassette, sub-family B member 10): involved in, IBA

Identifier: GO:0090374
Parent terms: is a oligopeptide transmembrane transport
